Organism: Xenopus laevis
Source: Alliance of Genome Resources disease annotations
Evidence codes: IEA electronic annotation

Associated genes (2):
- dand5.S (DAN domain family member 5, BMP antagonist S homeolog): implicated via orthology, IEA based on DAND5 (Hsa)
- dand5.L (DAN domain family member 5, BMP antagonist L homeolog): implicated via orthology, IEA based on DAND5 (Hsa)

Disease: visceral heterotaxy 13
A visceral heterotaxy that is characterized by heterotaxy and congenital heart disease and that has material basis in homozygous mutation in the DAND5 gene on chromosome 19p13.
Identifier: DOID:0051027
Synonyms: HTX13; Visceral Heterotaxy 13, Autosomal
Parent terms: is a autosomal recessive disease; is a Visceroatrial Heterotaxy, Autosomal Recessive
